Organism: Homo sapiens
Source: Probes & Drugs

Targets (8):
- ATPDASE1: biochemical pActivity 4.63
- KCNA3 (potassium voltage-gated channel subfamily A member 3): cellular pActivity 7.41
- KMT2A (lysine methyltransferase 2A): biochemical pActivity 4.6
- MAPT (microtubule associated protein tau): biochemical pActivity 4.65
- MEN1 (menin 1): biochemical pActivity 4.6
- NPSR1 (neuropeptide S receptor 1): biochemical pActivity 4.9
- RORC (RAR related orphan receptor C): biochemical pActivity 5.05
- TGR: biochemical pActivity 4.3

Compound: Dihydroxymethoxychalcone
